# Tumor cells, Liver

Organism: Homo sapiens
Source: singleCellBase
Tissue: Liver

Markers, PMID 32505533 (3):
EPCAM, KRT19, KRT7

Markers, PMID 33357445 (3):
ALB, APOA2, TTR

Markers, PMID 31669305 (4):
- CD68 (CD68 molecule)
- CPS1 (carbamoyl-phosphate synthase 1)
- EPCAM (epithelial cell adhesion molecule)
- KRT126P (keratin 126, pseudogene)

Subtypes: Malignant cells; Malignant and proliferative tumor cell
Papers: Single cell transcriptomic architecture and intercellular crosstalk of Human intrahepatic cholangiocarcinoma | Single-cell landscape of the ecosystem in early-relapse hepatocellular carcinoma | Single cell RNA sequencing identifies YAP1-dependent hepatic mesothelial progenitors in fibrolamellar carcinoma
